Organism: Homo sapiens
Source: DSigDB
Evidence: PubChem bioassay activity

Targets (2):
- HIF1A (hypoxia inducible factor 1 subunit alpha): Potency 1.5849 uM
- EHMT2 (euchromatic histone lysine methyltransferase 2): Potency 19.9526 uM

Compound: D-cycloserine
